# plasma membrane organization

Organism: Sus scrofa
Source: Gene Ontology annotations
Aspect: biological process
Evidence codes: IBA biological aspect of ancestor; IEA electronic annotation

A process that is carried out at the cellular level which results in the assembly, arrangement of constituent parts, or disassembly of the plasma membrane.

Genes annotated directly (5):
- OTOF (otoferlin): involved in, IBA
- TLCD2 (TLC domain containing 2): involved in, IBA; IEA
- TLCD1 (TLC domain containing 1): involved in, IBA; IEA
- FER1L4 (fer-1 like family member 4): involved in, IBA
- FER1L6 (fer-1 like family member 6): involved in, IBA

Genes annotated directly: involved in, IEA (7):
ANK3, BAIAP2, BAIAP2L1, BAIAP2L2, MTSS1, MTSS2, SPTBN1

Further genes annotated to more specific terms (71):
- ABCD1 (ATP binding cassette subfamily D member 1)
- ABCD2 (ATP binding cassette subfamily D member 2)
- ANO3 (anoctamin 3)
- ANO4 (anoctamin 4)
- ANO5 (anoctamin 5)
- ARV1 (ARV1 homolog, fatty acid homeostasis modulator)
- ATG9A (autophagy related 9A)
- ATG9B (autophagy related 9B)
- BIN1 (bridging integrator 1)
- BIN2 (bridging integrator 2)
- BIN3 (bridging integrator 3)
- CAV1 (caveolin 1)
- CAV2 (caveolin 2)
- CAV3 (caveolin 3)
- CAVIN2 (caveolae associated protein 2)
- CHMP1A (charged multivesicular body protein 1A)
- CHMP2A (charged multivesicular body protein 2A)
- CHMP2B (charged multivesicular body protein 2B)
- CHMP4A (charged multivesicular body protein 4A)
- CHMP5 (charged multivesicular body protein 5)
- CHMP6 (charged multivesicular body protein 6)
- CLN3 (CLN3 lysosomal/endosomal transmembrane protein, battenin)
- CLPTM1L (CLPTM1 like)
- CLU (clusterin)
- COL5A1 (collagen type V alpha 1 chain)
- DEGS1 (delta 4-desaturase, sphingolipid 1)
- DMKN (dermokine)
- DYSF (dysferlin)
- EHD2 (EH domain containing 2)
- EMP2 (epithelial membrane protein 2)
- FA2H (fatty acid 2-hydroxylase)
- FER1L5 (fer-1 like family member 5)
- FLOT1 (flotillin 1)
- HDAC3 (histone deacetylase 3)
- IQGAP1 (IQ motif containing GTPase activating protein 1)
- MAFB (MAF bZIP transcription factor B)
- MICALL1 (MICAL like 1)
- MYH9 (myosin heavy chain 9)
- NDRG1 (N-myc downstream regulated 1)
- P2RX7 (purinergic receptor P2X 7)
- PACSIN1 (protein kinase C and casein kinase substrate in neurons 1)
- PACSIN2 (protein kinase C and casein kinase substrate in neurons 2)
- PACSIN3 (protein kinase C and casein kinase substrate in neurons 3)
- PALS1 (protein associated with LIN7 1, MAGUK p55 family member)
- PLSCR1 (phospholipid scramblase 1)
- PLSCR3 (phospholipid scramblase 3)
- PLSCR4 (phospholipid scramblase 4)
- PLSCR5 (phospholipid scramblase family member 5)
- PRX (periaxin)
- PTPRC (protein tyrosine phosphatase receptor type C)
- RAB3A (RAB3A, member RAS oncogene family)
- SERINC5 (serine incorporator 5)
- SMPD1 (sphingomyelin phosphodiesterase 1)
- SNX18 (sorting nexin 18)
- SNX33 (sorting nexin 33)
- SNX9 (sorting nexin 9)
- SOD1 (superoxide dismutase 1)
- STX2 (syntaxin 2)
- STX4 (syntaxin 4)
- SYT7 (synaptotagmin 7)
- SYTL4 (synaptotagmin like 4)
- TMEM41B (transmembrane protein 41B)
- TMEM63B (transmembrane protein 63B)
- TRIM72 (tripartite motif containing 72)
- TRPC5 (transient receptor potential cation channel subfamily C member 5)
- UGCG (UDP-glucose ceramide glucosyltransferase)
- WHAMM (WASP homolog associated with actin, golgi membranes and microtubules)
- XKR4 (XK related 4)
- XKR6 (XK related 6)
- XKR7 (XK related 7)
- XKR8 (XK related 8)

Identifier: GO:0007009
Synonyms: plasma membrane organisation
Parent terms: is a membrane organization; part of endomembrane system organization
Child terms with annotated genes: plasma membrane repair (15); plasma membrane phospholipid scrambling (18); T-tubule organization (3); myelin maintenance (9); plasma membrane raft localization (1); plasma membrane raft organization (9); integrin biosynthetic process (1); regulation of plasma membrane sterol distribution (1); plasma membrane tubulation (13); cornified envelope assembly (6)
